Organism: Homo sapiens
Source: Harmonizome dataset GO Biological Process Annotations 2015
Set type: biological process

Genes (1549):
CCNE1, NFIX, PRKAA1, CASK, PITX1, MECOM, E2F8, MAP2K4, BCAS3, RNF187, FOXH1, THRAP3, BCL2L12, ANXA1, ITGB2, BAMBI, BMP5, MZB1, PROP1, C1QBP, RREB1, POLR2G, AGO2, TFAM, TBX20,
ABCG1, XBP1, GUCA2A, PAOX, PDX1, GPLD1, CDK8, AFAP1L2, NOX4, SREBF2, E2F3, HOXD10, PPP3CB, PTPN2, FOXM1, CDX2, C1QTNF2, HMGB2, ABRA, DLL1, SMAD4, MECP2, TNKS2, BCL3, RAB27A,
EPM2AIP1, CREB3L1, IL9, AHI1, ACVR1, PRKCD, HSPH1, MAP2K3, NCOA2, KAT2A, GLI3, ASCL1, P2RY1, ZXDC, MED17, POU3F2, UCN, POU4F2, ESRRB, CITED2, BCL10, HOXA10, JAG1, FSHB, TAAR5,
NAA15, KLF13, CNBP, HNRNPK, MYBL2, IKBKG, IFNL1, GATA3, CREB1, ETV5, NPR1, ZNF268, APP, SAMD4A, SMAD2, TRIP4, SLC40A1, TIMP2, INO80, FGFR2, RXFP2, ADORA3, HYAL2, LBH, NR1H2,
DYRK1B, HNF1B, NEUROD2, MRTFA, RORA, GNL3, CBFA2T2, NFKB2, JUND, MZF1, LYL1, NR2F2, SMAD5, FOS, TCF21, POR, TNF, SRF, FZD1, NCOA7, FZD2, ELF2, RPS6KA3, BRPF1, IL17F,
MYO6, CDX1, MTNR1A, HRH2, STING1, ZXDA, ZEB2, FOXO1, SALL4, HSPB1, MYOG, TNKS, OVOL2, GAL, NKX6-1, ZIC1, ZC3H8, DVL3, TAAR6, CIITA, NR3C1, ACD, ABHD14B, SMARCAD1, IKZF2,
CSRNP3, GLMP, NFAT5, DEAF1, GNAL, MYC, EAPP, DDAH2, MED30, HMBOX1, ZNF292, YAP1, MTF1, PRMT2, MRPL12, TLR2, IRS1, TCF4, NFYC, MED25, HSP90AB1, PAX5, HOXD13, MBTPS2, ZNF423,
SERTAD3, IL21, GLP1R, DDX5, CLOCK, MAD2L2, BMP3, GIPR, SHC1, PKNOX1, NCK2, USF1, SERTAD2, HSD17B13, UQCC1, INS, NFE2L2, HRH3, IL12B, MC3R, ARID4B, ABLIM1, GTF2F1, ARF4, GPBP1L1,
ADRB1, SUPT5H, HAX1, CRX, RARG, CDK4, TLX1, RUNX2, NOS3, ZMIZ1, HOXD8, PTK2B, MT3, RBMXL1, CPEB3, DLX2, NAT14, ZKSCAN3, TBXT, POLR2D, CDK5RAP2, ZBTB17, SOAT1, ELF4, BMP2,
BLM, MAMSTR, ELOC, AKNA, SIX6, PPP3CA, HOXA1, KLF12, HSF4, USP22, INSR, SP3, BOLL, PSRC1, ERCC3, TADA3, DDIT3, NOS1AP, EPCAM, HOXA7, TAF15, CCR7, COL1A1, FOXI1, PSMC5,
RIPK2, NKX2-8, NR5A2, GRIN1, TEAD3, EDF1, CREB5, PIWIL2, SERTAD1, CCL19, GTF2F2, TEF, ZFP90, NDP, ZNF746, ELF3, MEF2C, PRKN, CALCOCO1, ITGA6, POLR2I, SIX3, DBP, UBB, SS18,
DBF4B, MEF2A, MNAT1, CD4, HDAC4, MLLT11, ILF3, PDGFB, H2AZ1, ELOB, ARHGEF11, LTB, PHF2, IRAK1, SNCA, NOS2, USP21, HEY2, ADCY7, WNT4, CNOT7, NSD1, NR1D1, PPARA, ASH1L,
ATAD2B, DVL2, SHH, SMARCA2, PRDM16, MAPK1, NPAS3, KDM3A, GSK3A, VGLL2, RNF14, WNT1, ARHGEF2, GATA6, APOE, NCOA4, MEOX2, FSHR, SVIP, PXYLP1, NFKB1, MAP2K6, ACSL3, ID4, GATA2,
CNEP1R1, CDKN1C, ATF1, GTF2H3, SRC, STAT6, GALR3, GUCY1A1, CDON, BMAL1, VHL, ELL3, GDF6, CEBPB, HOXC11, RGMB, IRF2, TBX19, HOXB5, SMAD3, HELZ2, TWIST1, MYOD1, SEC14L2, TNIP1,
TRIAP1, ATF3, WNT3A, MESP1, SCX, TBX21, MAML2, SOX11, ADORA2B, TFAP2A, SNW1, MAFB, EN2, NR4A3, LHX1, HSPA5, MAP3K2, NR2E1, TNFSF11, SORBS1, TAAR8, CAMK1, CAP1, NUCLEOLIN, KLF2,
HSF1, HEY1, WIZ, GHRHR, CARF, CCL20, TERT, ACVRL1, WNT10B, PTHLH, FOXP3, ONECUT1, IL17A, E2F5, ELAVL1, HMOX1, RTRAF, WNT6, KLF5, DRD5, ASXL2, ING2, DHX36, POU1F1, MAPK7,
ARID4A, IL27, ARID5A, TP53, CEP290, PF4, CREBBP, NEK4, RHOG, NAMPT, STK11, RBMS3, ILK, ZPR1, CHP1, MCIDAS, CD40, NPAS4, TNFRSF1A, FZD4, NFYA, CREBL2, GLIS3, HSP90AA1, RFXAP,
FOXO3, RXRA, NOTCH4, DNA2, SATB2, HOXA11, PAX2, RNF20, SLC11A1, MEF2D, CCNC, AIRE, GRHL1, SHOX2, PIK3R1, SOX12, GPBP1, LDB1, PPP4R3B, CLU, BARHL2, TGFB1I1, DAB2IP, GREM1, EBF2,
PATZ1, NR2E3, RRN3, DAZL, AGT, PHF5A, HINFP, PHIP, SETD3, ESRRA, CREB3L2, DDX39B, CDK2, SKAP1, TCF7L1, HMGN5, AVPR2, IGF1, YAF2, ZFAT, RPRD1B, MC5R, SLC30A9, MORF4L2, MTA2,
NIF3L1, HIPK2, EIF5A, MAP2K1, PELP1, PBX2, CD86, TESC, SMARCC2, CEBPA, FLCN, USF2, TFE3, NEUROG3, PPP1R3G, CAPN3, AZU1, ZEB1, NKX2-1, TRIM24, PRKD1, FOXD1, VDR, IKBKB, PARP1,
CAMK4, PLSCR1, TOPORS, ADCYAP1, MED16, MESP2, SKIC8, CHRM3, P2RY11, TFDP1, JUP, NTRK2, BSX, MEOX1, CTDNEP1, TFB2M, MED12L, REL, EDNRA, TSHR, ARID3A, NR1I3, MED6, MEIS1, SSRP1,
E2F1, PDGFRB, SOX5, MYOCD, TCF3, SIX4, ROR2, RNF4, RUNDC3A, CKAP2, KAT2B, MED14, TP53INP1, BRDT, BMP10, AJUBA, FOXO4, IFNG, GLMN, PAWR, OTX1, CHD6, SSBP3, PRKCA, HAND2,
NRL, YEATS4, TGFB2, PHF8, CHRM5, MED21, SETX, MYF5, TAF7, HSF2, HMGN1, DAZ1, MAPK9, SPEN, CD28, GSX1, EIF2A, MAFA, PAK3, FOXL2, GDF2, CCR2, DRD4, FUBP3, SRY,
PCBD1, ABCA1, CDX4, SQSTM1, MSX1, YBX3, KAT6A, NOS1, CCNH, MMS19, SP1, EIF2B5, SYK, FOSL1, GPER1, AVPR1A, THOC1, AIF1, CSF2, RNF6, PRKCQ, TLR4, RGCC, NTF3, DMRT1,
DCAF6, SOX15, SMARCD1, ICE1, DVL1, ITGB1BP1, VIP, CENPK, NOL11, DDAH1, LHX3, EBF3, ARID1A, UBA52, HOXB9, PPM1A, KDM7A, CTC1, EHF, DNAJC2, WBP2, GABPB2, NPAS2, GATA4, LUM,
NELFB, ZNF639, CXXC1, NFIA, ATXN1, NFE2L1, BARX2, IL3, MAZ, FGF1, BRCA2, OTX2, BMP4, PAX7, FGF10, AMELX, YBX1, DLX5, ERBB2, POU4F3, TNNI2, MYRF, INSL3, TET3, IRS2,
GPR161, TFAP2E, ASF1A, PAXIP1, RPS6KA1, ADM, SERPINB7, HOXA5, CEBPE, FAM170A, LDB2, CALCR, NPM1, NR1I2, GALR1, MC2R, RNASEL, MAF, PLIN5, FOXK2, IKZF4, CDH13, CSF3, CEBPG, ADIRF,
ICE2, BCL9L, NR4A2, UHRF1, YWHAH, CHEK1, ATMIN, RIGI, HAND1, GCM1, SMO, ATAD2, ING5, AGRN, ABLIM3, RNF111, SOST, POLR2B, ELK1, MAVS, GLI1, SUB1, SOX4, GPR65, APBB1,
NCBP2, ELK3, HOXD9, RAX, LRP6, TAF8, WAC, PAIP1, WNT7A, SMARCB1, TTC5, IRF6, HNRNPAB, TAAR1, FLI1, HNF4A, ARPP19, PDGFC, MAPK3, LEF1, PRG3, RAN, WT1, PFN1, FZD7,
TCF12, ZNF750, ZFPM1, TBK1, TBP, TOP2A, PLA2G6, STAT5A, GCK, ZBTB16, NIPBL, CTCF, RBL1, AREG, SIRT7, IMP3, ATF4, RBMX, PPARGC1B, SOX6, NFKBIA, UQCC2, ITGA8, AFF1, ELF1,
ASS1, ETV4, THRB, HEYL, PIK3R2, EN1, MAML1, GABPB1, TIRAP, NOTCH1, GALR2, CCN1, WNT2, INHBA, PBX4, TET2, CAND2, EBF1, CSRNP2, SLC9A1, PKD2, NR4A1, MED1, ZIC3, INPP5K,
NFATC3, TAL1, KLF15, EGR1, HDAC3, MC4R, CDK5RAP3, ATF6B, SPI1, HOXB4, PROX1, FCER1A, CAP2, RFXANK, RPS4X, AATF, NCOA3, RLF, RASL11A, NELFCD, TGFBR1, HOXB1, OSM, KDM8, FOXJ1,
ERCC2, IHH, GTF2H4, RBM15, MIXL1, DDX3X, PBX1, TP53BP1, ARFGEF1, PAX3, CHD1, PPP1R12A, CRLF3, XRCC6, ANKRD1, PRDM9, PCID2, ENY2, IL25, LHCGR, TFEB, TLR9, LPIN1, EPO, TFDP2,
POMC, RBPJL, NEUROD6, CDKN2B, NF1, KDM5A, POU2F2, NFATC2IP, HOXA2, THBS1, BPTF, STAT4, MYB, CHURC1-FNTB, REST, SALL1, NELFE, GUCA2B, KMT2A, CRTC2, HGF, TYRP1, THOC5, CTDP1, UPF3B,
STN1, CDC7, CALCA, SPAG8, RUVBL2, MSGN1, FGF23, PABPC1, FOXD3, PER1, CD3D, AKT1, BLOC1S2, EVX1, FOXJ2, MITF, CITED1, TAF1L, MLXIPL, ANKAR, LBP, HPN, TNFSF8, LIN28A, HTR2A,
TGFB1, NANOG, NPNT, ZNF398, GABPA, LILRB1, TBL1X, NFYB, FHL5, CCL5, INSIG2, ERBB4, RXRG, HDAC1, GSK3B, CXCL10, DAB2, CDH1, WWOX, MRTFB, HES3, NUP62, EPC1, STOML2, EP300,
FOXF1, RPS9, PTGIR, MRAP2, AR, IL31RA, PAX8, POLR2H, DHX33, PPARD, TSC2, MC1R, NPPC, ISL1, DYRK2, UBE3A, KPNA6, PITX2, CD276, SUPT16H, ADRB3, CBFA2T3, MUC1, HES1, CUX1,
BRD4, TICAM1, STAT3, OSR2, TLR8, PINK1, TOX3, DDN, GLI2, HEXB, ONECUT2, RAMP2, ARNT2, BRD7, TP53INP2, PAX6, TLR1, USP16, NOD2, TXK, PSEN1, CHRM2, STAT5B, EIF5A2, TNFRSF13C,
NR2F1, WRAP53, RPS6KB2, FEZF1, LIF, PAX9, SOX10, ZNF496, KMT2D, ZNF281, NSUN4, TRERF1, CCNA2, RXRB, FADD, PAXBP1, HAS3, PHOX2B, E2F7, NODAL, CGA, APOA5, SFRP2, ETV1, STK16,
ADORA2A, POU4F1, ID2, RUNX1, MTPN, COPS5, AKAP5, CD38, CSRP3, NR1D2, MED10, SMARCC1, BEX1, IL2, JADE1, MAML3, OSR1, ABLIM2, NELFA, SERPINE1, NFIC, NR5A1, IGBP1, RBM3, TLR3,
HMGA2, HIF1A, FUBP1, SENP2, TLR5, CNPY2, BHLHA15, EGR2, TBX5, UTP15, BTG2, PGR, LMO2, UPF3A, ZNF384, FZD8, MAS1, FOXA2, PTGS2, IGF2, HDAC6, AXIN1, MYCN, CDC73, NKX2-5,
CCL21, NKX3-1, NLRC5, RARA, ACVR1B, TAF1, PPP3R1, EGF, NOG, HTR4, WWTR1, POU3F1, MDFIC, ELANE, CCDC62, MED24, POT1, SIX2, RBPJ, NHLH2, MKX, GATA5, TAAR2, ELL, TAF11,
NR6A1, ING1, AGXT2, NPAT, TBX6, ZP3, CREB3L3, MPV17L2, POU2F1, TCEA1, SP7, ZIC2, LRP5, SPDEF, RAC1, PRKD2, AAMDC, SBNO2, TCEA2, KAT6B, FOXF2, HMGA1, APOA1, PAF1, BCL9,
CDK9, ESRRG, P2RX4, MICAL2, FGF2, TBR1, GRHL3, VEGFA, RPS27L, CDC42, ATF7IP, TBX1, HELT, OSTN, PIAS2, F2, NIBAN1, UTF1, FSTL3, PDGFRA, APOC2, NEUROG2, PLA2G1B, SMARCA4, GUCA1B,
SIRT4, SPIC, PTX3, SFRP1, PSMD9, TBL1XR1, PPARG, RFC1, SCARB1, PTGES2, SMARCA1, DDX17, RSF1, MTF2, SENP1, TRIM16, PPRC1, EPAS1, ALX4, SMYD3, CYP17A1, JAK2, EIF2AK3, GUCA1C, SIRT1,
MAPK14, EGFR, MEN1, RFX4, COA3, MCF2L, CCNT2, NAA16, HCFC1, MAP2K5, VSX2, POLR2E, CEBPD, ETS1, AGTR2, MED13, ZNF287, E2F4, SIX1, RELB, CAND1, FGF4, GDF7, DLX3, SOX17,
HRAS, GTF2H1, SIN3A, DNM2, ICAM1, TFAP4, MAGED1, CAVIN4, ZNF148, PAX1, CCL2, IL11, CRIPTO, CHD8, ITGA2, NEUROD1, CIRBP, CREB3, RELA, ZNF516, TAF9, MED4, ALYREF, RPS27A, DRD3,
FOXC1, MSTN, CHRM4, LARP4B, KLF1, SOX7, BMAL2, OGT, PASK, NCOA1, LHX5, SUCO, SERP1, BMP7, IL23A, EIF5AL1, HJV, NHLH1, CHP2, GLIS2, CRTC1, CHRM1, NRIP1, NPM2, BMP6,
BCL11B, TNIP2, TGFB3, SUPT6H, LMX1B, POU3F3, CARD11, JUNB, GDNF, PHB1, KRT17, SMAD9, RTF1, HRH4, RPS6KA4, ADCYAP1R1, MOSPD1, KHDRBS1, MYDGF, CACYBP, EOMES, SOX9, UHMK1, IRF7, GHRH,
TARDBP, FHL2, RHOQ, SETSIP, CAMKK2, PTH, WDR5, EAF2, FOXE1, POLDIP3, RAF1, LDLR, GLIS1, PYM1, KITLG, CTNNB1, BACH1, SP100, BMPR1A, ETS2, SUPT3H, GUF1, DDX41, BAZ1B, ILF2,
FEV, RCVRN, LHX2, RLN2, EBI3, KLF4, CRH, POU2F3, ANKRD49, CYTL1, UBC, NFIB, HMGB1, PIM2, AHR, CTR9, MYF6, SIRT2, LMO1, HBB, TNFRSF8, IL4, AVP, IRF4, ACR,
CCNT1, POLR2L, ARID3B, ERCC6, GPR21, VIPR2, ACSL6, PIAS1, SS18L1, WNT5A, KLF6, IL1B, ARRB2, BARHL1, TFAP2D, PPP4R3A, FOXN4, NR2C2, IL1A, MED12, NTRK1, TP73, HRH1, IFT74, NKX2-2,
PRR16, SNAI1, PRKDC, HNF1A, NCK1, CREM, NEUROG1, SMAD1, ARRB1, MDK, RPS6KA5, CDK7, FEZF2, KLF7, HOXA13, POLR2C, AHRR, PARK7, PYGO1, SOD2, POLR2K, UTS2, GRHL2, ASXL1, RNF10,
SUPT4H1, CBFB, SERPINF2, DRD2, CCN2, ETV2, KCTD13, NFE2, FOXA1, NOBOX, ATXN7, IL33, IRF8, ZNF326, PID1, TCF7L2, ATOH1, RET, IL6, ARMCX3, RAI1, FABP3, LPIN2, CHUK, NRF1,
PRPF6, IRF5, HNF4G, RFX6, TNFAIP1, EREG, ESR1, RARB, GTF2A2, TAF2, CHURC1, PLAGL1, LEO1, CSRNP1, SMAD7, NKX2-3, ELF5, RAMP1, PITX3, FHOD1, ONECUT3, HDGFL1, TFAP2B, INSIG1, KDM1A,
GATA1, RFX3, MRAP, HHEX, RIPK1, CALR, AGO1, MYBL1, TRAF6, THRA, TFAP2C, FZD5, IL26, STAT1, ZSCAN21, PLAG1, IFI16, ATF6, HDAC5, GUCA1A, FOXA3, HDAC2, MEIS2, FBXW11, CD3E,
MYSM1, GPR52, TEAD2, MAPRE3, CTBP2, CTCFL, TBX3, SOX18, SREBF1, PDGFA, CAPRIN2, ATF2, RORC, IGF1R, ZMIZ2, CDH3, UBTF, CALCRL, ZNF462, CITED4, BCLAF1, MET, TASP1, FOXK1, SLC51B,
IRF2BPL, EEF2, HTR2B, FOXC2, GRIP1, IL5, HNRNPD, SCAP, MEIS3, ARID1B, DRD1, EYA1, NLRP12, POLR2J, NFATC1, ETV6, AKIRIN2, AICDA, PLCB1, TET1, PPP1R15A, ZFPM2, KMT2E, FCER2, CRTC3,
SMARCD3, EDN1, AKAP12, EIF4A3, F2R, TP63, ELOA, KMT2B, APOA2, RPTOR, IRF1, POLR2A, MTOR, RPS6KB1, LPIN3, ATXN7L3, PICALM, HOXC13, GCG, IL10, RB1, HIVEP3, POU5F1, S1PR1, BTRC,
CELA1, CEBPZ, HES5, TLR7, ADRB2, POLR2F, ZNF711, NFATC2, PKD1, NUFIP1, TLR6, NR1H4, NCBP1, ASH2L, NFATC4, IFNB1, BRCA1, NOX1, ZBED3, F2RL1, ARID3C, BMP15, SAFB, PADI2, NCOA6,
LGR4, JUN, HEATR1, NR1H3, ATRX, CAMTA2, PARM1, TRIM28, ATF5, JAK3, PHOX2A, CREB3L4, PCBD2, CHEK2, ARNT, AKT2, KAT8, SKI, KDM6B, PTH1R, PLAC8, PPARGC1A, HTR2C, LARP1, IKZF1,
ZBTB38, APOBEC1, MID1IP1, PUS1, MLLT10, KAT5, ENG, ALX1, FGF21, PLAGL2, SOX8, WNT11, CD80, FGFR4, TAF4, SOX2, LMO4, CDK1, PTF1A, SOHLH1, ZNF205, KDR, CRHR1, GUCY1A2

Gene set: positive regulation of biosynthetic process
Any process that activates or increases the frequency, rate or extent of the chemical reactions and pathways resulting in the formation of substances. (Gene Ontology, GO_0009891)
Link: http://amigo.geneontology.org/amigo/term/GO:0009891
